# T cell receptor complex

Organism: Canis lupus familiaris
Source: Gene Ontology annotations
Aspect: cellular component
Evidence codes: IBA biological aspect of ancestor; IEA electronic annotation; ISS sequence or structural similarity

A protein complex that contains a disulfide-linked heterodimer of T cell receptor (TCR) chains, which are members of the immunoglobulin superfamily, and mediates antigen recognition, ultimately resulting in T cell activation. The TCR heterodimer is associated with the CD3 complex, which consists of the nonpolymorphic polypeptides gamma, delta, epsilon, zeta, and, in some cases, eta (an RNA splice variant of zeta) or Fc epsilon chains.

Genes annotated directly (3):
- TRAT1 (T cell receptor associated transmembrane adaptor 1): part of, IBA; IEA
- ALCAM (activated leukocyte cell adhesion molecule): colocalizes with, IEA; ISS
- CD6 (CD6 molecule): colocalizes with, IEA

Genes annotated directly: part of, IEA (6):
- CD247 (CD247 molecule)
- SYK (spleen associated tyrosine kinase)
- CD3D (CD3 delta subunit of T-cell receptor complex)
- ZAP70 (zeta chain of T cell receptor associated protein kinase 70)
- SKAP1 (src kinase associated phosphoprotein 1)
- APBB1IP (amyloid beta precursor protein binding family B member 1 interacting protein)

Further genes annotated to more specific terms (6):
CD3G, A0A8I3PF21, CD3E, A0A8I3NNP1, A0A8I3S3J5, TRBV19

Identifier: GO:0042101
Synonyms: T lymphocyte receptor complex; T-cell receptor complex; T-lymphocyte receptor complex; TCR complex
Parent terms: is a plasma membrane signaling receptor complex
Child terms with annotated genes: alpha-beta T cell receptor complex (8)
